protein-glutamine glutaminase activity (GO:0050568)
Rattus norvegicus, miEAA, GO Annotations indirect mature

microRNAs (2):
rno-miR-218a-5p, rno-miR-181a-5p
